Disease: immunodeficiency 34
Species: Homo sapiens
Database: Alliance of Genome Resources disease annotations
Description: A phagocyte bactericidal dysfunction characterized by impaired respiratory burst in all types of phagocytes and increased susceptibility to infection by poorly virulent mycobacteria that has material basis in hemizygous mutation in the CYBB gene on chromosome Xp21.1-p11.4.
Identifier: DOID:0112000
Synonyms: AMCBX2; Atypical Mycobacterial Infection, Disseminated, X-Linked 2; Atypical Mycobacterial Infection, Familial Disseminated, X-Linked 2; IMD34; X-linked familial atypical mycobacteriosis 2; X-linked immunodeficiency 34, mycobacteriosis
Parent terms: is a X-linked recessive disease; is a phagocyte bactericidal dysfunction; is a Nontuberculous Mycobacterium Infections
Evidence codes: IAGP association of genotype and phenotype

Associated genes (1):
- CYBB (cytochrome b-245 beta chain): implicated, IAGP
